Organism: Rattus norvegicus
Source: Gene Ontology annotations
Aspect: cellular component
Evidence codes: IBA biological aspect of ancestor; IEA electronic annotation; ISO sequence orthology

Genes annotated directly (7):
- Epcip (exosomal polycystin 1 interacting protein): is active in, IBA | located in, IEA; ISO
- Hspd1 (heat shock protein family D (Hsp60) member 1): located in, IEA; ISO
- Pkd1 (polycystin 1, transient receptor potential channel interacting): located in, IEA; ISO
- Timm23 (translocase of inner mitochondrial membrane 23): located in, ISO
- Tomm20 (translocase of outer mitochondrial membrane 20): located in, IEA; ISO
- Tspan4 (tetraspanin 4): located in, ISO
- Tspan9 (tetraspanin 9): located in, ISO

GO term: migrasome
A vesicular organelle that forms on retraction fibers behind migrating cells and mediates the release of cytoplasmic contents during cell migration.
Identifier: GO:0140494
Parent terms: is a intracellular membrane-bounded organelle
